Organism: Mus musculus
Source: miEAA, miRTarBase mature

microRNAs (11):
mmu-miR-344d-3p, mmu-miR-466l-3p, mmu-miR-876-5p, mmu-miR-7b-5p, mmu-miR-129-5p, mmu-miR-1897-5p, mmu-miR-344e-3p, mmu-miR-590-3p, mmu-miR-34b-5p, mmu-miR-30e-5p, mmu-miR-410-3p

microRNA set: Znrf1
